# KAT5

Organism: Homo sapiens
Source: miEAA, NPInter precursor

microRNAs (2):
hsa-mir-98 hsa-mir-6807
